prenylation
Rattus norvegicus, Gene Ontology annotations

The covalent attachment of a prenyl group to a molecule; geranyl, farnesyl, or geranylgeranyl groups may be added.

Identifier: GO:0097354
Parent terms: is a metabolic process
Child terms with annotated genes: protein prenylation (7)
Aspect: biological process
Evidence codes: ISO sequence orthology

Genes annotated directly (1):
- Atraid (all-trans retinoic acid-induced differentiation factor): acts upstream of or within, ISO

Further genes annotated to more specific terms (7):
Chm, Fnta, Fntb, Pggt1b, Plpp6, Rabggta, Rabggtb
